microRNA set: steroid 11-beta-monooxygenase activity (GO:0004507)
Species: Homo sapiens
Database: miEAA, GO Annotations indirect mature

microRNAs (8):
- hsa-miR-24-3p
- hsa-miR-26b-5p
- hsa-miR-4666b
- hsa-miR-4780
- hsa-miR-5011-3p
- hsa-miR-623
- hsa-miR-6780b-3p
- hsa-miR-6841-3p
